Organism: Bos taurus
Source: Gene Ontology annotations
Aspect: molecular function
Evidence codes: IBA biological aspect of ancestor; IEA electronic annotation; ISS sequence or structural similarity

Genes annotated directly (1):
- GAMT: enables, IEA; ISS; IBA

GO term: guanidinoacetate N-methyltransferase activity
Catalysis of the reaction: S-adenosyl-L-methionine + guanidinoacetate = S-adenosyl-L-homocysteine + creatine + H+.
Identifier: GO:0030731
Parent terms: is a S-adenosylmethionine-dependent methyltransferase activity
